Compound: ALW-II-49-7
Species: Homo sapiens
Database: DSigDB
Evidence: kinase inhibitor profiling, LINCS panel

Targets (25):
- NTRK3 (neurotrophic receptor tyrosine kinase 3): 15.0% of control activity at 10uM
- EPHA5 (EPH receptor A5): 1.1% of control activity at 10uM
- TNNI3K (TNNI3 interacting kinase): 12.0% of control activity at 10uM
- DDR1 (discoidin domain receptor tyrosine kinase 1): 0.1% of control activity at 10uM
- EPHA3 (EPH receptor A3): 8.8% of control activity at 10uM
- ABL1 (ABL proto-oncogene 1, non-receptor tyrosine kinase): 13.0% of control activity at 10uM
- EPHB4 (EPH receptor B4): 6.9% of control activity at 10uM
- EPHA2 (EPH receptor A2): 2.2% of control activity at 10uM
- BRAF (B-Raf proto-oncogene, serine/threonine kinase): 0.2% of control activity at 10uM; 2.0% of control activity at 10uM
- DDR2 (discoidin domain receptor tyrosine kinase 2): 0.0% of control activity at 10uM
- FRK (fyn related Src family tyrosine kinase): 1.3% of control activity at 10uM
- PDGFRB (platelet derived growth factor receptor beta): 0.1% of control activity at 10uM
- LCK (LCK proto-oncogene, Src family tyrosine kinase): 1.9% of control activity at 10uM
- EPHA4 (EPH receptor A4): 6.8% of control activity at 10uM
- EPHB2 (EPH receptor B2): 1.6% of control activity at 10uM
- EPHA8 (EPH receptor A8): 0.4% of control activity at 10uM
- KIT (KIT proto-oncogene, receptor tyrosine kinase): 0.0% of control activity at 10uM
- MAPK14 (mitogen-activated protein kinase 14): 5.0% of control activity at 10uM
- EPHB1 (EPH receptor B1): 1.8% of control activity at 10uM
- PDGFRA (platelet derived growth factor receptor alpha): 0.2% of control activity at 10uM
- EPHB3 (EPH receptor B3): 3.3% of control activity at 10uM
- RAF1 (Raf-1 proto-oncogene, serine/threonine kinase): 4.5% of control activity at 10uM
- CSF1R (colony stimulating factor 1 receptor): 1.4% of control activity at 10uM
- MAP3K20 (mitogen-activated protein kinase kinase kinase 20): 6.9% of control activity at 10uM
- LYN (LYN proto-oncogene, Src family tyrosine kinase): 9.4% of control activity at 10uM
